Organism: Homo sapiens
Source: Enrichr library PFOCR Pathways 2023
Set type: genes read from a pathway figure of a published paper
Resource: https://pfocr.wikipathways.org/

Genes (15):
- NDUFS3 (NADH:ubiquinone oxidoreductase core subunit S3)
- COX10 (cytochrome c oxidase assembly factor heme A:farnesyltransferase COX10)
- SI (sucrase-isomaltase)
- NDUFS2 (NADH:ubiquinone oxidoreductase core subunit S2)
- NDUFS4 (NADH:ubiquinone oxidoreductase subunit S4)
- SDHC (succinate dehydrogenase complex subunit C)
- NDUFV3 (NADH:ubiquinone oxidoreductase subunit V3)
- SDHB (succinate dehydrogenase complex iron sulfur subunit B)
- NDUFA10 (NADH:ubiquinone oxidoreductase subunit A10)
- COPE (coat protein complex I subunit epsilon)
- SDHD (succinate dehydrogenase complex subunit D)
- COX17 (cytochrome c oxidase copper chaperone COX17)
- SDHA (succinate dehydrogenase complex flavoprotein subunit A)
- PDGFB (platelet derived growth factor subunit B)
- COX11 (cytochrome c oxidase copper chaperone COX11)

Set: PMC5741957 F3
Study: PMC5741957
